Organism: Mus musculus
Source: Enrichr library MGI Mammalian Phenotype Level 4 2024
Set type: genes associated with a phenotype
Resource: http://www.informatics.jax.org/

Genes (13):
- Adamtsl4 (ADAMTS-like 4)
- Bmp4 (bone morphogenetic protein 4)
- Col18a1 (collagen, type XVIII, alpha 1)
- Cyb561 (cytochrome b-561)
- Fgf7 (fibroblast growth factor 7)
- Foxc1 (forkhead box C1)
- Jag1 (jagged 1)
- Pitx2 (paired-like homeodomain transcription factor 2)
- Plekha5 (pleckstrin homology domain containing A5)
- Ppp2r5c (protein phosphatase 2, regulatory subunit B', gamma)
- Ptpn18 (protein tyrosine phosphatase, non-receptor type 18)
- Sema3e (sema domain, immunoglobulin domain (Ig), short basic domain, secreted, (semaphorin) 3E)
- Snip1 (Smad nuclear interacting protein 1)

Set: Abnormal Placement Of Pupils MP:0006241
